GW406108X
Homo sapiens, DSigDB

Evidence: kinase inhibitor profiling, GSK panel

Targets (2):
- CLK2 (CDC like kinase 2): 4.3% of control activity at 1uM
- TNK1 (tyrosine kinase non receptor 1): 14.65% of control activity at 1uM
